# SEP15

Organism: Homo sapiens
Source: miEAA, NPInter mature

microRNAs (101):
hsa-miR-193b-3p, hsa-miR-510-5p, hsa-miR-654-3p, hsa-miR-3149, hsa-miR-3152-3p, hsa-miR-892a, hsa-miR-3173-3p, hsa-miR-153-3p, hsa-miR-339-5p, hsa-miR-580-3p, hsa-miR-655-3p, hsa-miR-330-3p, hsa-miR-203a-3p, hsa-miR-30c-1-3p, hsa-miR-520d-3p, hsa-miR-555, hsa-miR-522-3p, hsa-miR-320b, hsa-miR-448, hsa-miR-668-3p, hsa-miR-19a-3p, hsa-miR-4306, hsa-miR-136-3p, hsa-miR-144-3p, hsa-miR-320a-3p,
hsa-miR-4327, hsa-miR-767-3p, hsa-miR-335-3p, hsa-miR-3163, hsa-miR-1266-5p, hsa-miR-124-3p, hsa-miR-675-3p, hsa-miR-223-3p, hsa-miR-3168, hsa-miR-19b-1-5p, hsa-miR-2115-3p, hsa-miR-543, hsa-miR-625-3p, hsa-miR-105-3p, hsa-miR-3143, hsa-miR-7-2-3p, hsa-miR-30e-3p, hsa-miR-24-2-5p, hsa-miR-873-5p, hsa-miR-1267, hsa-miR-626, hsa-miR-3065-3p, hsa-miR-122-3p, hsa-miR-891b, hsa-miR-148b-3p,
hsa-miR-200a-3p, hsa-miR-19b-2-5p, hsa-miR-586, hsa-miR-320e, hsa-miR-495-3p, hsa-miR-30d-3p, hsa-miR-4277, hsa-miR-7-1-3p, hsa-miR-210-3p, hsa-miR-2054, hsa-miR-140-3p, hsa-miR-629-3p, hsa-miR-320c, hsa-miR-665, hsa-miR-1915-3p, hsa-miR-490-3p, hsa-miR-100-3p, hsa-miR-4288, hsa-miR-141-3p, hsa-miR-632, hsa-miR-30b-3p, hsa-miR-1226-3p, hsa-miR-524-3p, hsa-miR-1304-5p, hsa-miR-4266,
hsa-miR-1257, hsa-miR-1225-3p, hsa-miR-4264, hsa-miR-2052, hsa-miR-217-5p, hsa-miR-340-3p, hsa-miR-3134, hsa-miR-302c-3p, hsa-miR-1178-3p, hsa-miR-643, hsa-miR-4251, hsa-miR-579-3p, hsa-miR-15b-3p, hsa-miR-497-3p, hsa-miR-1208, hsa-miR-3123, hsa-miR-1231, hsa-miR-30a-3p, hsa-miR-185-3p, hsa-miR-1286, hsa-miR-1207-3p, hsa-miR-320d, hsa-miR-512-3p, hsa-miR-224-3p, hsa-miR-192-3p,
hsa-miR-3115
